Organism: Rattus norvegicus
Source: Rat Genome Database disease ontology annotations
Evidence codes: ISO sequence orthology

Genes annotated directly (1):
- Park7 (Parkinsonism associated deglycase): ISO from ClinVar PMID:25741868

Disease: juvenile-onset Parkinson's disease
An early-onset Parkinson's disease that is characterized by onset of motor symptoms prior to 21 years of age.
Identifier: DOID:0060893
Synonyms: juvenile-onset Parkinson disease
Parent terms: is a early-onset Parkinson's disease
